# Hexanoyl-CoA

Organism: Homo sapiens
Source: Harmonizome dataset HMDB Metabolites of Enzymes
Set type: metabolite
Association: protein-metabolite associations by manual literature curation
Measurement: association by literature curation

A medium-chain fatty acyl-CoA having hexanoyl as the S-acyl group. (Chemical Entities of Biological Interest Ontology, CHEBI_27540)

Genes (101):
- FAR1 (fatty acyl-CoA reductase 1)
- ACSL5 (acyl-CoA synthetase long chain family member 5)
- AGPAT2 (1-acylglycerol-3-phosphate O-acyltransferase 2)
- ACBD7 (acyl-CoA binding domain containing 7)
- ACADSB (acyl-CoA dehydrogenase short/branched chain)
- ALDH6A1 (aldehyde dehydrogenase 6 family member A1)
- GLYATL1 (glycine-N-acyltransferase like 1)
- AWAT2 (acyl-CoA wax alcohol acyltransferase 2)
- SLC27A3 (solute carrier family 27 member 3)
- ACOT2 (acyl-CoA thioesterase 2)
- ACOXL (acyl-CoA oxidase like)
- AWAT1 (acyl-CoA wax alcohol acyltransferase 1)
- GPAT3 (glycerol-3-phosphate acyltransferase 3)
- PECR (peroxisomal trans-2-enoyl-CoA reductase)
- GLYATL2 (glycine-N-acyltransferase like 2)
- ACBD5 (acyl-CoA binding domain containing 5)
- LPCAT4 (lysophosphatidylcholine acyltransferase 4)
- DGAT2L6 (diacylglycerol O-acyltransferase 2 like 6)
- LPCAT1 (lysophosphatidylcholine acyltransferase 1)
- FABP2 (fatty acid binding protein 2)
- IVD (isovaleryl-CoA dehydrogenase)
- ACSL1 (acyl-CoA synthetase long chain family member 1)
- LIPC (lipase C, hepatic type)
- DBT (dihydrolipoamide branched chain transacylase E2)
- ACBD6 (acyl-CoA binding domain containing 6)
- ACAD10 (acyl-CoA dehydrogenase family member 10)
- MOGAT1 (monoacylglycerol O-acyltransferase 1)
- DGAT2 (diacylglycerol O-acyltransferase 2)
- SLC27A1 (solute carrier family 27 member 1)
- DBI (diazepam binding inhibitor, acyl-CoA binding protein)
- BRD1 (bromodomain containing 1)
- ACSM4 (acyl-CoA synthetase medium chain family member 4)
- HADHB (hydroxyacyl-CoA dehydrogenase trifunctional multienzyme complex subunit beta)
- SCD (stearoyl-CoA desaturase)
- ACSL6 (acyl-CoA synthetase long chain family member 6)
- ACADL (acyl-CoA dehydrogenase long chain)
- BCKDHA (branched chain keto acid dehydrogenase E1 subunit alpha)
- NUDT7 (nudix hydrolase 7)
- SOAT2 (sterol O-acyltransferase 2)
- ACBD4 (acyl-CoA binding domain containing 4)
- MOGAT2 (monoacylglycerol O-acyltransferase 2)
- ACAD8 (acyl-CoA dehydrogenase family member 8)
- HADHA (hydroxyacyl-CoA dehydrogenase trifunctional multienzyme complex subunit alpha)
- ACOT8 (acyl-CoA thioesterase 8)
- MOGAT3 (monoacylglycerol O-acyltransferase 3)
- ACSM6 (acyl-CoA synthetase medium chain family member 6)
- LCLAT1 (lysocardiolipin acyltransferase 1)
- ACSL3 (acyl-CoA synthetase long chain family member 3)
- ACAD11 (acyl-CoA dehydrogenase family member 11)
- AGPAT4 (1-acylglycerol-3-phosphate O-acyltransferase 4)
- ACAA1 (acetyl-CoA acyltransferase 1)
- AGPAT3 (1-acylglycerol-3-phosphate O-acyltransferase 3)
- GCDH (glutaryl-CoA dehydrogenase)
- ACOT4 (acyl-CoA thioesterase 4)
- ACADM (acyl-CoA dehydrogenase medium chain)
- BCKDHB (branched chain keto acid dehydrogenase E1 subunit beta)
- ACSL4 (acyl-CoA synthetase long chain family member 4)
- ACSF2 (acyl-CoA synthetase family member 2)
- ACAD9 (acyl-CoA dehydrogenase family member 9)
- AGPAT1 (1-acylglycerol-3-phosphate O-acyltransferase 1)
- ACOT7 (acyl-CoA thioesterase 7)
- SLC27A4 (solute carrier family 27 member 4)
- PPARD (peroxisome proliferator activated receptor delta)
- PPARA (peroxisome proliferator activated receptor alpha)
- MECR (mitochondrial trans-2-enoyl-CoA reductase)
- ACSM2A (acyl-CoA synthetase medium chain family member 2A)
- ACOT1 (acyl-CoA thioesterase 1)
- SLC27A2 (solute carrier family 27 member 2)
- FABP3 (fatty acid binding protein 3)
- ACSBG2 (acyl-CoA synthetase bubblegum family member 2)
- ACSM3 (acyl-CoA synthetase medium chain family member 3)
- ACAA2 (acetyl-CoA acyltransferase 2)
- ACOT11 (acyl-CoA thioesterase 11)
- GPAT2 (glycerol-3-phosphate acyltransferase 2, mitochondrial)
- GPAM (glycerol-3-phosphate acyltransferase, mitochondrial)
- ACADVL (acyl-CoA dehydrogenase very long chain)
- ACSM1 (acyl-CoA synthetase medium chain family member 1)
- GLYAT (glycine-N-acyltransferase)
- BAAT (bile acid-CoA:amino acid N-acyltransferase)
- ACOX3 (acyl-CoA oxidase 3, pristanoyl)
- ACSM2B (acyl-CoA synthetase medium chain family member 2B)
- SLC27A5 (solute carrier family 27 member 5)
- PPARG (peroxisome proliferator activated receptor gamma)
- GPAT4 (glycerol-3-phosphate acyltransferase 4)
- DGAT1 (diacylglycerol O-acyltransferase 1)
- FAR2 (fatty acyl-CoA reductase 2)
- AGPAT5 (1-acylglycerol-3-phosphate O-acyltransferase 5)
- SOAT1 (sterol O-acyltransferase 1)
- GNPAT (glyceronephosphate O-acyltransferase)
- ACSF3 (acyl-CoA synthetase family member 3)
- TRMO (tRNA methyltransferase O)
- LPCAT3 (lysophosphatidylcholine acyltransferase 3)
- ACOX1 (acyl-CoA oxidase 1)
- AASDH (aminoadipate-semialdehyde dehydrogenase)
- ECI2 (enoyl-CoA delta isomerase 2)
- ACSM5 (acyl-CoA synthetase medium chain family member 5)
- ACADS (acyl-CoA dehydrogenase short chain)
- ACOT9 (acyl-CoA thioesterase 9)
- ACOX2 (acyl-CoA oxidase 2)
- ACBD3 (acyl-CoA binding domain containing 3)
- ACSBG1 (acyl-CoA synthetase bubblegum family member 1)

Link: http://www.hmdb.ca/metabolites/HMDB02845
